Compound: PD119892
Species: Homo sapiens
Database: Probes & Drugs

Targets (4):
- ADH1C (alcohol dehydrogenase 1C (class I), gamma polypeptide): biochemical pActivity 4.89
- ADH1A (alcohol dehydrogenase 1A (class I), alpha polypeptide): biochemical pActivity 5.41
- ADH7 (alcohol dehydrogenase 7 (class IV), mu or sigma polypeptide): biochemical pActivity 4.55
- ADH1B (alcohol dehydrogenase 1B (class I), beta polypeptide): biochemical pActivity 5.14
